microRNA set: GO0031077 post embryonic camera type eye development
Species: Mus musculus
Database: miEAA, miRWalk GO mature

microRNAs (9):
mmu-miR-145a-5p, mmu-miR-1a-3p, mmu-miR-7b-5p, mmu-miR-15a-5p, mmu-miR-150-5p, mmu-miR-20b-5p, mmu-miR-93-5p, mmu-miR-340-5p, mmu-miR-16-5p
